GO term: collagen type XVII trimer
Species: Macaca mulatta
Database: Gene Ontology annotations
Description: A collagen homotrimer of alpha1(XVII) chains; type XVII collagen triple helices span the plasma membrane and associate with hemidesmosomes and the basal lamina where they bind laminin.
Identifier: GO:0030937
Parent terms: is a transmembrane collagen trimer; is a protein complex involved in cell-matrix adhesion
Aspect: cellular component
Evidence codes: IEA electronic annotation

Genes annotated directly (2):
- F6PXT8: part of, IEA
- COL17A1 (collagen type XVII alpha 1 chain): part of, IEA
